HT-1080
Homo sapiens, Harmonizome dataset Sanger Dependency Map Cancer Cell Line Proteomics

cell line derived from Other Sarcomas Tumour (Cell Model Passports, SIDM00828)

Link: https://cellmodelpassports.sanger.ac.uk/passports/SIDM00828
Set type: cell line
Association: gene-cell line associations by differential expression of genes across cell lines
Measurement: protein expression by mass spectrometry

Higher abundance (100):
- AMPD2 (adenosine monophosphate deaminase 2)
- ANKLE1 (ankyrin repeat and LEM domain containing 1)
- ARPC5 (actin related protein 2/3 complex subunit 5)
- ARPC5L (actin related protein 2/3 complex subunit 5 like)
- ATG3 (autophagy related 3)
- ATOX1 (antioxidant 1 copper chaperone)
- BABAM1 (BRISC and BRCA1 A complex member 1)
- CDC42EP2 (CDC42 effector protein 2)
- CHTF8 (chromosome transmission fidelity factor 8)
- COL13A1 (collagen type XIII alpha 1 chain)
- CSRP1 (cysteine and glycine rich protein 1)
- DCTD (dCMP deaminase)
- DHRS1 (dehydrogenase/reductase 1)
- DHRS2 (dehydrogenase/reductase 2)
- DHTKD1 (dehydrogenase E1 and transketolase domain containing 1)
- DIP2B (DIP2 acetate--CoA ligase B (putative))
- DNMBP (dynamin binding protein)
- DRD2 (dopamine receptor D2)
- EEA1 (early endosome antigen 1)
- EHD4 (EH domain containing 4)
- EIF2A (eukaryotic translation initiation factor 2A)
- EIF6 (eukaryotic translation initiation factor 6)
- FBXO7 (F-box protein 7)
- FECH (ferrochelatase)
- FKBP1A (FKBP prolyl isomerase 1A)
- GSTM1 (glutathione S-transferase mu 1)
- GSTO1 (glutathione S-transferase omega 1)
- HAT1 (histone acetyltransferase 1)
- HYPK (huntingtin interacting protein K)
- IFT27 (intraflagellar transport 27)
- IFT46 (intraflagellar transport 46)
- IGF2BP2 (insulin like growth factor 2 mRNA binding protein 2)
- INTS12 (integrator complex subunit 12)
- ITGA2 (integrin subunit alpha 2)
- ITGA5 (integrin subunit alpha 5)
- KCMF1 (potassium channel modulatory factor 1)
- KIF1C (kinesin family member 1C)
- KTI12 (KTI12 chromatin associated homolog)
- LOC101928236 (uncharacterized LOC101928236)
- MED10 (mediator complex subunit 10)
- MED13 (mediator complex subunit 13)
- MEF2D (myocyte enhancer factor 2D)
- MESTP1 (mesoderm specific transcript pseudogene 1)
- MIER1 (MIER1 transcriptional regulator)
- MIR3910-2 (microRNA 3910-2)
- NDRG1 (N-myc downstream regulated 1)
- NEDD4L (NEDD4 like E3 ubiquitin protein ligase)
- NPC1 (NPC intracellular cholesterol transporter 1)
- NRP1 (neuropilin 1)
- PAK1IP1 (PAK1 interacting protein 1)
- PALM2AKAP2 (PALM2 and AKAP2 fusion)
- PDCD10 (programmed cell death 10)
- PDCD2L (programmed cell death 2 like)
- PEX6 (peroxisomal biogenesis factor 6)
- PGM2 (phosphoglucomutase 2)
- PHF10 (PHD finger protein 10)
- PIR (pirin)
- POLR1D (RNA polymerase I and III subunit D)
- POLR2G (RNA polymerase II subunit G)
- POLR2H (RNA polymerase II, I and III subunit H)
- POLR2L (RNA polymerase II, I and III subunit L)
- PPP1R18 (protein phosphatase 1 regulatory subunit 18)
- PPP2R5D (protein phosphatase 2 regulatory subunit B'delta)
- PRPS2 (phosphoribosyl pyrophosphate synthetase 2)
- PSMD2 (proteasome 26S subunit ubiquitin receptor, non-ATPase 2)
- PSMD7 (proteasome 26S subunit, non-ATPase 7)
- PXN (paxillin)
- REXO2 (RNA exonuclease 2)
- RPLP1 (ribosomal protein lateral stalk subunit P1)
- RSRC1 (arginine and serine rich coiled-coil 1)
- RUVBL1 (RuvB like AAA ATPase 1)
- RUVBL2 (RuvB like AAA ATPase 2)
- RWDD4 (RWD domain containing 4)
- SACK1D (scaffolding CK1 anchoring protein D)
- SCYL1 (SCY1 like pseudokinase 1)
- SEMA7A (semaphorin 7A (JohnMiltonHagen blood group))
- SEPHS1P7 (selenophosphate synthetase 1 pseudogene 7)
- SH3BGRL3 (SH3 domain binding glutamate rich protein like 3)
- SH3GL1 (SH3 domain containing GRB2 like 1, endophilin A2)
- SP100 (SP100 nuclear body protein)
- STAG1 (STAG1 cohesin complex component)
- TAX1BP3 (Tax1 binding protein 3)
- TBC1D23 (TBC1 domain family member 23)
- THTPA (thiamine triphosphatase)
- TLN1 (talin 1)
- TMEM209 (transmembrane protein 209)
- TNFRSF10B (TNF receptor superfamily member 10b)
- TOMM34 (translocase of outer mitochondrial membrane 34)
- TSG101 (tumor susceptibility 101)
- TUBA1C (tubulin alpha 1c)
- TUBB4B (tubulin beta 4B class IVb)
- TUBGCP6 (tubulin gamma complex component 6)
- TXNDC9 (thioredoxin domain containing 9)
- UACA (uveal autoantigen with coiled-coil domains and ankyrin repeats)
- UAP1 (UDP-N-acetylglucosamine pyrophosphorylase 1)
- UBE2R2 (ubiquitin conjugating enzyme E2 R2)
- WDR33 (WD repeat domain 33)
- ZNF598 (zinc finger protein 598, E3 ubiquitin ligase)
- ZNF787 (zinc finger protein 787)
- ZPR1 (ZPR1 zinc finger)

Lower abundance (99):
ABCB7, ACTR6, AIFM1, ANKS6, ARHGAP30, ARL6IP6, ATP11C, ATP1A2, BAZ1B, BCKDHA, BPGM, CARS2, CCNY, CDCA3, CHURC1, CISD1, CPSF1, CTR9, DDX17, DDX23, DHX8, DHX9, EFTUD2, EIF4A3, FBL,
GAMT, GDPD1, GGACT, GLA, GNG2, GTPBP10, HMGCR, HNRNPA0, HSPB1, ITGB4, MAGEA1, MAVS, MCCC2, MRPL21, MSI2, MTA3, MUC3A, NCOR1, NDUFA10, NDUFB5, NELFB, NHS, NHSL3, NNT, NOP56,
NSRP1, NUP133, NUP160, NUP85, NVL, OS9, PCDHB4, PDF, PLD2, PPIG, PREB, PRPF38A, PRPF40A, PRPF6, PRPF8, RBM42, RNF213, RRN3, SAMSN1, SDC4, SETD1A, SLC29A1, SMARCA5, SNRNP200, SNRNP40,
SPATA16, SPEN, SRSF1, SRSF7, STAG2, SUPT6H, SUZ12, SYNC, TAMM41, TDP2, TDRKH, TFIP11, TGS1, THUMPD3, TMEM126B, TMEM41B, TRA2A, TYK2, UBIAD1, UBTF, VPS37A, YES1, YIPF4, ZBTB40
